microRNA set: RUNDC1
Species: Homo sapiens
Database: miEAA, miRTarBase mature

microRNAs (54):
hsa-miR-106a-3p, hsa-miR-106b-5p, hsa-miR-122-5p, hsa-miR-1224-3p, hsa-miR-125a-3p, hsa-miR-1289, hsa-miR-130a-3p, hsa-miR-130b-3p, hsa-miR-143-3p, hsa-miR-150-5p, hsa-miR-17-5p, hsa-miR-1915-5p, hsa-miR-203b-3p, hsa-miR-20a-5p, hsa-miR-20b-5p, hsa-miR-301a-3p, hsa-miR-301b-3p, hsa-miR-3135b, hsa-miR-3198, hsa-miR-339-5p, hsa-miR-3622b-5p, hsa-miR-3666, hsa-miR-378a-5p, hsa-miR-3934-5p, hsa-miR-4287,
hsa-miR-4295, hsa-miR-4309, hsa-miR-4423-5p, hsa-miR-4454, hsa-miR-4469, hsa-miR-4534, hsa-miR-454-3p, hsa-miR-4680-5p, hsa-miR-4685-3p, hsa-miR-4708-5p, hsa-miR-4770, hsa-miR-504-3p, hsa-miR-511-5p, hsa-miR-5197-5p, hsa-miR-519d-3p, hsa-miR-6088, hsa-miR-6501-5p, hsa-miR-6514-5p, hsa-miR-6778-3p, hsa-miR-6790-3p, hsa-miR-6821-3p, hsa-miR-6830-3p, hsa-miR-6867-3p, hsa-miR-7113-3p, hsa-miR-7158-3p,
hsa-miR-744-3p, hsa-miR-764, hsa-miR-8082, hsa-miR-93-5p
